# phytanoyl-CoA dioxygenase activity

Organism: Arabidopsis thaliana
Source: Gene Ontology annotations
Aspect: molecular function
Evidence codes: IBA biological aspect of ancestor; IEA electronic annotation; IMP mutant phenotype

Catalysis of the reaction: 2-oxoglutarate + O2 + phytanoyl-CoA = 2-hydroxyphytanoyl-CoA + CO2 + succinate.

Genes annotated directly (1):
- PAHX (phytanoyl-CoA dioxygenase (PhyH) family protein): enables, IMP PMID:21788362; IEA; IBA

Identifier: GO:0048244
Parent terms: is a 2-oxoglutarate-dependent dioxygenase activity
